Relations of Homo sapiens SUGP1 in MSigDB transcription factor motif sets, through Pathway Commons

SUGP1 has its expression controlled by ELK1; GABPA; GABPB2; MEIS1; SP1.